microRNA set: SLC44A5
Species: Homo sapiens
Database: miEAA, miRTarBase mature

microRNAs (1):
hsa-miR-335-5p
